Disease: Cardiac Conduction Defect
Species: Homo sapiens
Database: Rat Genome Database disease ontology annotations
Identifier: DOID:9001836
Parent terms: is a Brugada syndrome
Child terms with annotated genes: Cardiac Conduction Defect, Nonspecific (3); Cardiac conduction disease with or without cardiomyoopathy (3)
Evidence codes: IAGP association of genotype and phenotype; ISO sequence orthology

Genes annotated directly (2):
- RYR2 (ryanodine receptor 2): IAGP from ClinVar PMID:23861362
- NKX2-5 (NK2 homeobox 5): ISO PMID:11457872

Further genes annotated to more specific terms (6):
- LMNA (lamin A/C)
- MYH6 (myosin heavy chain 6)
- POPDC2 (popeye domain cAMP effector 2)
- SCN1B (sodium voltage-gated channel beta subunit 1)
- SCN5A (sodium voltage-gated channel alpha subunit 5)
- TNNI3K (TNNI3 interacting kinase)
